Acute Colitis
Homo sapiens, Harmonizome dataset DisGeNET Gene-Disease Associations

An acute and self-limited inflammatory disease of the large intestine (colon, cecum and rectum). (Human Phenotype Ontology, HP_0100282)

Link: https://www.disgenet.org/browser/0/1/0/C2118460
Set type: disease
Association: gene-disease associations curated from genetic association studies
Measurement: genetic association by data aggregation from genome-wide association and other genetic association studies

Genes (83):
- ADIPOQ (adiponectin, C1Q and collagen domain containing)
- ADM (adrenomedullin)
- AHR (aryl hydrocarbon receptor)
- ANGPT1 (angiopoietin 1)
- ANPEP (alanyl aminopeptidase, membrane)
- AREG (amphiregulin)
- ARNT (aryl hydrocarbon receptor nuclear translocator)
- BMP7 (bone morphogenetic protein 7)
- CASP3 (caspase 3)
- CHI3L1 (chitinase 3 like 1)
- CHUK (component of inhibitor of nuclear factor kappa B kinase complex)
- COMP (cartilage oligomeric matrix protein)
- CX3CR1 (C-X3-C motif chemokine receptor 1)
- ESR2 (estrogen receptor 2)
- FOXP3 (forkhead box P3)
- GART (phosphoribosylglycinamide formyltransferase, phosphoribosylglycinamide synthetase, phosphoribosylaminoimidazole synthetase)
- GDF11 (growth differentiation factor 11)
- GORASP1 (golgi reassembly stacking protein 1)
- GPR4 (G protein-coupled receptor 4)
- GPX2 (glutathione peroxidase 2)
- GRK2 (G protein-coupled receptor kinase 2)
- IFNG (interferon gamma)
- IL10 (interleukin 10)
- IL11 (interleukin 11)
- IL17C (interleukin 17C)
- IL17RE (interleukin 17 receptor E)
- IL1A (interleukin 1 alpha)
- IL1B (interleukin 1 beta)
- IL22 (interleukin 22)
- IL22RA2 (interleukin 22 receptor subunit alpha 2)
- IL2RA (interleukin 2 receptor subunit alpha)
- IL33 (interleukin 33)
- IL6 (interleukin 6)
- ISG20 (interferon stimulated exonuclease gene 20)
- LTF (lactotransferrin)
- MAPK8 (mitogen-activated protein kinase 8)
- MAPK9 (mitogen-activated protein kinase 9)
- MICA (MHC class I polypeptide-related sequence A)
- MMP19 (matrix metallopeptidase 19)
- MPO (myeloperoxidase)
- MPRIP (myosin phosphatase Rho interacting protein)
- MPZ (myelin protein zero)
- NFKB1 (nuclear factor kappa B subunit 1)
- NLRP3 (NLR family pyrin domain containing 3)
- NOTCH1 (notch receptor 1)
- NR0B1 (nuclear receptor subfamily 0 group B member 1)
- NTN1 (netrin 1)
- NTS (neurotensin)
- NTSR1 (neurotensin receptor 1)
- OCLN (occludin)
- PHLPP1 (PH domain and leucine rich repeat protein phosphatase 1)
- PIK3CA (phosphatidylinositol-4,5-bisphosphate 3-kinase catalytic subunit alpha)
- PIK3CB (phosphatidylinositol-4,5-bisphosphate 3-kinase catalytic subunit beta)
- PIK3CD (phosphatidylinositol-4,5-bisphosphate 3-kinase catalytic subunit delta)
- PIK3CG (phosphatidylinositol-4,5-bisphosphate 3-kinase catalytic subunit gamma)
- PIK3R1 (phosphoinositide-3-kinase regulatory subunit 1)
- PMP22 (peripheral myelin protein 22)
- PPARG (peroxisome proliferator activated receptor gamma)
- PYCARD (PYD and CARD domain containing)
- RELA (RELA proto-oncogene, NF-kB subunit)
- RELN (reelin)
- RIPK3 (receptor interacting serine/threonine kinase 3)
- RNF40 (ring finger protein 40)
- SIRT1 (sirtuin 1)
- SLC26A3 (solute carrier family 26 member 3)
- SPP1 (secreted phosphoprotein 1)
- STAT3 (signal transducer and activator of transcription 3)
- STS (steroid sulfatase)
- SYT1 (synaptotagmin 1)
- TFIP11 (tuftelin interacting protein 11)
- TFPI (tissue factor pathway inhibitor)
- TGFB1 (transforming growth factor beta 1)
- TLR2 (toll like receptor 2)
- TLR4 (toll like receptor 4)
- TM7SF2 (transmembrane 7 superfamily member 2)
- TNF (tumor necrosis factor)
- TNFRSF12A (TNF receptor superfamily member 12A)
- TNFSF15 (TNF superfamily member 15)
- TNFSF8 (TNF superfamily member 8)
- TREM1 (triggering receptor expressed on myeloid cells 1)
- TRPV1 (transient receptor potential cation channel subfamily V member 1)
- WNK1 (WNK lysine deficient protein kinase 1)
- ZFP36 (ZFP36 zinc finger CCCH-type)
